Organism: Homo sapiens
Source: GTRD 20.06 (part 3 of 18)
Method: at least one ChIP-seq meta-cluster of the factor in the promoter, -1000 to +100 bp from the transcription start site

Bound genes, continued:
EYA2, SPATS2L, LPGAT1, PILRB, RASSF5, TMPRSS11BNL, MTND2P8, ELMO2P1, SNORA62, CCL1, MBTPS2, RPL13AP5, CLDN18, LINC01264, RNF138, EIF3J-DT, ENSG00000270719, LINC02735, ENSG00000228835, PRPF39, EBLN1, ENSG00000270764, ENSG00000277602, PSMD11, BRD9,
WDR33, LINC00869, RNY4P7, ENSG00000241656, ENSG00000257622, GUSBP12, TUBB4BP5, AC005008.2, AC008676.1, MRNIP, UGDH-AS1, ALDH1A3-AS1, MIR106AHG, AL359475.1, CMKLR1, LINC02897, TRAV8-2, PTGR2, ARHGAP31, KCNA4, ENSG00000270798, SOX15, NDUFAF8, SSTR2, RN7SL849P,
SAMD8, PHF2, RNA5SP290, ENSG00000253771, EVA1A-AS, SEMA4D, ENSG00000205412, STYXL2, AC009902.3, ENSG00000271127, RAB9BP1, RN7SL720P, AC026336.2, GYPB, REEP6, AC018755.4, LINC02317, P2RX6, ENSG00000270837, LINC02253, ENSG00000274127, PDE6A, ANKRD1, CCDC157, EDIL3,
ENSG00000232241, FRMD5, NDUFA6, ENSG00000269978, NAP1L6P, ATP6AP1-DT, LINC00308, CAPZA2, LOC105370169, LOC124902537, MAPRE1P3, ZPLD1, ATXN7L3B, RNU6-899P, CISTR, RPL32P25, KIAA0040, XPOT, ENSG00000224162, MPO, OR5K1, AC125613.1, XAGE5, BLCAP, ENSG00000225728,
SPG11, RPL36AP38, ENSG00000220730, FAM219A, RIDA, ISG15, RNU6-468P, LOC101927572, ENSG00000176700, RNU6-269P, ENSG00000237603, EIF4EP4, RPS25, RNU6-485P, ENSG00000239941, AC009806.1, CRACD, RNF141, MAGI2-AS3, LINC01697, DHX58, HIVEP1, ENSG00000259117, AC090679.2, NIPSNAP2,
SOCS5, GOLGA2P5, ADGRL1, ENSG00000279821, PLAU, BZW1-AS1, AC126407.1, ENSG00000231381, CCN2, SHLD1, GLIPR2, AC103808.6, RN7SL145P, AC099753.1, ENSG00000258565, AC087683.2, AC122710.1, ANKS4B, CITED4, ENSG00000280214, FCF1, ENSG00000255666, WDR70P1, SNORA60, RNU6-435P,
DEGS1, CA6, RNU6-713P, ERCC6, RNU6-731P, MTURN, UNG, ENSG00000249098, RPL14P1, FBXL9P, ENSG00000237719, OR10G6, RNU7-79P, LINC03020, AC079414.3, LCEP1, RN7SKP194, KDM3A, NHLRC3, RMDN3, ENSG00000280893, CEP97, EPHB3, SNRNP70, AP000424.2,
AC009318.4, SYT15B, FAM87B, RNA5SP33, ENSG00000256826, AC093599.1, AP005202.2, FKBP9P1, UTP11, ENSG00000274845, ENSG00000237141, ENSG00000229389, KRTAP13-5P, SAP18P3, ENSG00000248903, RRN3P3, LINC02361, MIR2276, RPL32P7, DKC1, FAM185A, COA7, MTND1P9, GRM1, OGFR,
TBKBP1, LOC107984367, GFOD2, AC009248.2, ENSG00000254275, AC104260.1, ENSG00000180385, RPL17P32, NAXE, AC017048.3, ENSG00000262692, COQ9, C9orf47, LOC359819, ARMCX3, ENSG00000211676, ENSG00000214027, ENSG00000201458, OR51A7, C3orf85, NUAK2, ASB13, ENSG00000276089, ATG10, ENSG00000255267,
RPL21P117, LOC93429, TRAJ23, ENSG00000280143, MIR4471, ENSG00000270761, GMDS-DT, CCDC71L, AC104119.1, RNH1, ENSG00000224372, CYP4Z2P, AL606834.1, ATP6V0A1, VPS51P1, RPS29P25, ENSG00000280242, AL627171.1, ENSG00000257332, MIR6124, ENSG00000234816, ADAM2, AL158055.1, TSSC4, RNU6-834P,
DLG3-AS1, LYG2, TRAJ2, XRCC1, AC135178.4, ASAP2, OR4X1, LOC100419712, AC127024.6, ENSG00000206828, CACNA1H, PCK2, AC079322.1, AL161896.1, ENSG00000242990, ENSG00000245662, RPS10P3, NEU4, ENSG00000235425, SLC39A4, RNA5SP173, RPS20P6, MIR1302-4, ENSG00000279694, RAB12,
ENSG00000244159, RABGAP1L-AS1, AC136777.1, GKN2, ATG14, HM13, ALDOB, NCAPD3, ENSG00000230658, TNS3, ENSG00000269242, FOXL2NB, LOC100287355, TIGD3, ENSG00000264644, ENSG00000235449, ENSG00000232608, GPR27, LIPC, LOC124900538, LOC124907890, AC084082.1, OR8L1P, RNU6-781P, DDO,
AC026474.1, ENSG00000251974, TRBV7-2, TPGS1, RNU1-52P, RNU6-264P, ENSG00000272721, USP6NL-AS1, LOC105375750, AC004551.1, AC023403.1, MRPS15P1, ENSG00000220804, AC079766.1, AC068413.1, GLS2, CPSF4, LOC124900532, RNU6-1108P, ENTREP2, ENSG00000231569, ENSG00000233979, OR52K1, XYLB, ENSG00000226400,
RCAN2-DT, LOC124900428, SNORD114-11, AC100847.1, HPAT5, ENSG00000251485, MIR149, MTSS1, RESF1, LIG3, LOC124900637, LMF1, ADAT1, MINAR1, ENSG00000183586, PPM1AP1, ENSG00000222343, LINC00184, AC020551.1, PGAM2, NEGR1, AC091163.1, LINC01829, MTND3P12, C1QTNF5,
RAB1B, LRRIQ3, LOC100420466, RPSAP44, FAM161A, UHMK1, FRMD6, ZNF722, INSRR, RNU4-65P, RPL34P29, CADM1, KIZ, AC138360.1, SSR4, MIR376C, SYT1, RN7SL477P, LOC100533677, ENSG00000249689, LOC100421142, GRM7, PLEKHA3, ENSG00000257915, LINC00606,
ENSG00000270992, AL162727.1, ENSG00000228968, KCNJ15, AC090227.3, TUBB2A, HOXB-AS4, ENSG00000251171, LINC02321, IMMT, AC019211.1, CACYBP, LOC105375814, ENSG00000230212, ZCCHC14, PRKAR1B-AS2, NBEA, AC080011.1, ENSG00000227945, ENO1, ENSG00000224962, ADAT3, LOC100419704, LRRC4C, RN7SL556P,
ITGB6, ENSG00000258536, ENSG00000239500, RNA5SP151, RPL26P9, RBFOX2, TMEM184B, PAM16, TMEM183A, ENSG00000223427, POLRMTP2, AC096637.1, ENSG00000279648, NFATC3, MIR3124, DLGAP1-AS6, POLR2J2, STBD1, SLEAR, AL355073.2, AC008686.1, AC118754.2, IYD, ITFG2, RNU6-1049P,
LIF, FAM236C, LRRC37A6P, SNORD18A, TMEM259, AC008581.1, MIR1268A, CPSF2, ENSG00000261094, WWP2, AL132711.1, ENSG00000267303, RNU6-1116P, RNA5SP18, GSG1, RARS2, RPS3AP11, JADE1, ANKMY1, TMEM214, ENSG00000249302, LOC124900564, OR4K1, CEP170B, ENSG00000275503,
ENSG00000224888, IGLV3-7, MORC1, AC092839.2, BARHL1, AC087588.2, INTS11, GNB1-DT, C8orf17, MRPL43, ENSG00000273485, RNU6-394P, ARNT2-DT, CACNA1S, ZNF217, RPL37AP9, ENSG00000228613, SCML1, SLC25A20, FEV, FBXO40, ENSG00000228167, MSRA, SLC30A3, STH,
ENSG00000214880, GRID1-AS2, ENSG00000228360, RPL34P26, ENSG00000259723, AL109838.1, PRRT3, AC102945.1, PRKAG3, ACY3, AC073257.1, MIR4777, TMOD1, ENSG00000236086, ENSG00000257275, ENSG00000188002, ENSG00000225138, NDUFA12, IGFBP6, HSD3BP2, LRFN1, AC055717.2, MYH4, RN7SL73P, RPL21P36,
AC016903.1, AC005972.1, TRGJP, RNU6-314P, TBC1D10A, NFE2L1-DT, MIR581, TRBV11-2, AL662797.1, AKR7A3, OPA3, ZRSR2P1, ENSG00000214244, DYNAP, GSDMC, BDH2, EPB41L5, CYP2AC1P, UNC80, NIPSNAP3B, LOC105379109, PELI2, MIR190A, CYP2G1P, CLCN2,
ENSG00000271526, ENSG00000243930, ENSG00000226148, ENSG00000235698, MT-ND4, ENSG00000276067, ENSG00000227004, LINC02380, AL355097.1, MIR338, RPS3AP37, ST8SIA3, RNA5SP73, ENSG00000272438, AC022893.2, MIR378D2HG, FKBP5, ZCWPW2, ENSG00000219549, POLR3H, AL121906.2, GTF2A1L, ENSG00000236360, RNU7-181P, GZMK,
ENSG00000222693, ENSG00000182257, LOC107984807, EFCAB13, ENSG00000232155, RPL12P26, BPIFA4P, ENSG00000232696, ITIH2, PDS5A, LOC100128079, MIR633, RPL17P27, LINC02232, YTHDF3, ENSG00000258968, FAM76AP1, FCRL3, RNU6-151P, RBMS1, ENSG00000239265, NABP2, AC009396.1, LOC100131011, PIN1-DT,
RNU4-24P, ENSG00000233586, ZHX3, PXN-AS1, ZNF683, UMLILO, NUDT1, ENSG00000232690, CLPSL2, IGLV5-45, KCNG3, TAMM41, PRANCR, IL36R, LOC647132, TACR1-AS1, LINC01239, LINC02387, ST13P20, ACIN1, NDUFS5P2, CFAP298, CSNK2B, NKX2-4, ENSG00000259148,
AC008154.1, ENSG00000202099, SPPL3, STAR, AC087742.1, MIA2-AS1, FPR2, IFITM10, SHISA8, LOC124900339, MAP3K12, DENND1A, MIR638, ENSG00000214659, LSMEM1, CPS1, LOC105377366, GTF2IP22, RN7SL566P, DNPEP, LOC101930041, AL450468.1, RNU2-8P, MCIDAS, ENSG00000233851,
ENSG00000234569, LENG1, ENSG00000232406, LINC01142, ABCA9, AC135048.2, ENSG00000236327, WNT4, SERPINB8, RNF175, LOC124906345, MIS18BP1, SNORD38C, RN7SL414P, IFNWP19, CRIPT, BBIP1, RN7SL346P, TADA1, ENSG00000228144, EPHB4, OR1R1, CCDC13-AS2, AL596223.2, LOC100421347,
RN7SKP226, RNU6-723P, HAVCR1, LOC100129367, RNA5SP322, ENSG00000224602, SLC41A2, DMAP1, GRAMD2A, RNU1-91P, SSPOP, ENSG00000274396, LINC02281, AC025871.2, AC241644.2, LOC105375992, IRAK1BP1, SERINC3, ENSG00000279519, ZRANB2, ENSG00000227634, PODNL1, MIR6781, ENSG00000253480, ENSG00000225302,
ENSG00000258999, MIR4290HG, RHOT1P1, LOC107984399, ENSG00000268983, TRIM56, LOC100128293, HMGB3P14, MIR6792, CBFA2T2, ENSG00000254887, ENSG00000267618, LOC101928499, DRAM1-AS1, TACR3, ENSG00000279881, RNU1-154P, AL359715.3, DOK3, TRIM48, AC006450.1, CA11, ENSG00000198618, SPTLC1P3, AC015845.2,
LINC02445, RAB9B, PRR13, IGHVII-62-1, RNY1P11, MT-TH, ENSG00000237977, PLS3-AS1, MRPS33, UBE2V1P12, RPL21P32, PRDX3, AC007938.3, ENSG00000279095, PIP4K2C, LOC107986453, RPRM, GPR45, TPRG1-AS2, PPIG, SNORA71E, GTF2F2P2, NOS3, TTC16, AL357552.2,
ENSG00000279427, TRMT13, LOC101927702, TMEM14EP, AP002770.1, ENSG00000231747, HSD52, ZCCHC24, MIR378E, AC019270.1, ENSG00000236012, ENSG00000275161, REEP3, ENSG00000234625, SESN1, CCT7P2, RPL32P24, ZFAND3-DT, AC017002.1, ENSG00000271443, CADM2, LRRTM4, AC111149.2, EP400, SURF4,
LOC124900553, STK38L, HAPLN4, CENPV, AC007998.4, RPL35AP22, LINC02541, RNU6-82P, ZNF295-AS1, CDH1, ENSG00000264662, RNU6-1105P, F7, MATCAP2, CFAP65, MIA, CREG2, AC112495.1, ENSG00000227376, AC113192.3, ENSG00000119812, RPLP0P11, ZNF649, OR4C3, ZNF277-AS1,
LOC107986768, AC016999.1, INO80, AC217774.2, RNA5SP174, ENSG00000231369, ENSG00000224452, SMARCD2, S100A4, ENSG00000274606, LOC100533852, ENSG00000243495, ENSG00000258168, C2CD4A, MTCO1P15, ENSG00000280561, THSD7B, MIR548L, GLE1, CYTH4, AL138762.1, CFAP70, MTND4P13, NACAP2, HSD17B1-AS1,
BBS7, ENSG00000280047, MED11, BRAF, MLXIPL, NDUFB3, SQLE, ENSG00000236591, AL357172.1, LINC00971, ENSG00000240914, DOK2, AC103808.1, PALD1, LIPG, CCL26, RIPPLY3, DNTTIP1, PTX4, RNU6-690P, SLC25A30, RPSAP13, OR4T1P, MISP3, RN7SL568P,
TNNC2, ENSG00000235253, AL354977.2, RSPH1-DT, ENSG00000265421, SIMC1, ENSG00000230243, IRX2, AC004063.1, AC092112.1, AC116036.2, ENSG00000255933, ABCA4, ATP6V0A4, ENSG00000254938, AC138932.5, AL031710.2, RLF, ENSG00000263482, AC091231.1, AC007823.1, PTPN11, ENSG00000283535, ENSG00000219222, ENSG00000256343,
ENSG00000240097, NUDT19P6, VSIG10L, RNA5SP158, IQCF6, AC022893.3, RNA5SP204, TRAJ28, BEX5, SPINT4, ENSG00000281656, ENSG00000214405, ENSG00000234771, STATH, AL133481.1, DPF1, ENSG00000226025, SH2B3, CFAP97P1, HMGN1P13, ENSG00000260420, SIRT4, MIR3155B, ENSG00000226412, VXN,
KRT18P13, AP003115.1, AC019294.3, DPH7, GAS2L3, ENSG00000224408, ENSG00000231027, ENSG00000227406, SACK1C, MIR4479, ENSG00000283108, AC068473.5, RN7SL754P, COX6CP13, TEX48, NIFKP7, STOML1, GNL3L, AC017100.1, ENSG00000188850, NDUFB1, SNORD3H, PMCH, LOC102467226, RHEBP3,
P2RX7, SMAD1, MOGAT3, RPL7P28, EGILA, ENSG00000213078, MAMLD1, AC107294.3, SRR, UQCRHL, NOMO2, LOC101927687, RPL36AP49, AC107398.2, LINC01444, ENSG00000250448, KIF1C, SUN2, ZNF30, EFCAB14, ENSG00000262759, IGHEP2, RNU6-548P, ZNF599, ENSG00000270427,
LINC01508, LINC01206, RSPH3, OR2L5, ARHGAP19-SLIT1, NUCB1-AS1, TOMM20P3, FCHSD2, RPL15P20, RNU6-624P, L3MBTL3, MIR6864, AC073610.2, AC092848.1, LRIG3-DT, ENSG00000269786, MIRLET7E, ENSG00000276521, ENSG00000239510, ENSG00000262903, NT5C2, CNPY4, ETS1, EPS8L3, ITPKC,
SSR4P1, SNRNP27, ENSG00000276019, FOSL2-AS1, LINC01095, RIDAP2, ENSG00000271078, MPHOSPH10, ENSG00000093100, DSCR8, ENSG00000256664, TBC1D23, ENSG00000258271, GATA4, AC005785.1, F10, LINC01097, ENSG00000214900, HMGN2P22, ENSG00000260240, VAMP4, MIR5189, ENSG00000225813, GLYATL1P2, MORC4,
GAPDHP16, SPARC, RNU6ATAC15P, AC080075.1, ENSG00000225625, AC024592.1, ITCH, ZNHIT6, RNU6-621P, ENSG00000266397, ENSG00000270287, RPS4X, ENSG00000229106, MTND2P33, HLF, SNAPC2, AC068724.1, CTXN3, GPR25, ENSG00000266708, AC099066.1, RN7SL808P, ENSG00000273217, SNORA21B, RNU1-7P,
CNIH3, PSMF1, ENSG00000224505, PCBP2-OT1, ORC6, NCEH1, SCAT2, NSMCE2, C16orf86, FGFR3, LCE3D, ENSG00000236255, KCNJ12, RAB11B, ENSG00000279513, BRME1, NACA3P, TMEM9B, PPP1CA, ENSG00000266527, ZSCAN4, GUCD1, ENSG00000232983, HELZ, MRM2,
AC011815.1, ENSG00000228643, DAPP1, ENSG00000255910, INCA1, MIR449B, RPL18A, CARF, ENSG00000255007, FAM86EP, ENSG00000219375, AC079313.2, AC004053.1, GOLGA2P1, ENSG00000258278, XK, AL035078.2, MORF4L1, HTR2B, VN1R108P, RNU6-25P, PSME3IP1, AC010280.1, KRTAP12-1, POTEA,
ENSG00000226965, ENSG00000257289, PCSK9, MTF2, COX6B2, AC079362.1, AL035045.1, ENSG00000274836, UPF3B, NAV2, RPL7AP21, AC012506.3, ENSG00000240869, AVPR1A, RNA5SP146, ENSG00000254853, AL390760.1, TASL, RRP12, ENSG00000279592, LRP1B, RPS12P24, LOC105377205, ABHD17B, FGD6,
ENSG00000255703, AKR1A1, MOB3A, RNU6-275P, AC117386.2, TRAV19, AC018511.2, PRKAB2, RNU7-169P, RNU6ATAC11P, RNA5SP242, CDSN, GOT2P3, HS1BP3, ACBD5, ENSG00000254178, TRAV8-6, AMMECR1LP1, AC012038.1, ENSG00000224426, LINC00552, PIF1, ENSG00000267282, ENSG00000253798, TAF1A-AS1,
LOC345471, RPS13P8, ENSG00000262633, VDAC1P13, DPCD, ENSG00000224620, LOC124901505, SNORA3A, AC009487.1, ENSG00000237951, TESK2, OR2U2P, BOP1, AC024560.1, RN7SL70P, VPS53, RPL7P49, MSI1, AL353708.1, ENSG00000240579, MIR4282, RN7SL248P, AP006333.1, ENSG00000224082, RFX4,
RAB11FIP1, TNFRSF13B, MIR8053, LINC03036, ENSG00000254294, ENSG00000227543, AL161645.1, ENSG00000277112, MKS1, RPL31P32, SMARCB1, ENSG00000227508, OR7E10P, AUP1, HEG1, ENSG00000268357, ENSG00000279499, SELENOI, DRP2, CBLN4, JPH4, ENSG00000279154, SGO1, TAAR1, LINC00934,
SLC25A21, RNF212B, ENSG00000277830, ENSG00000243024, AC100836.1, WDR83OS, SH3RF3, MOCS2-DT, ATL1, HEY1, PTPRT-DT, HRGP1, ENSG00000274855, MIR3188, ENSG00000224906, PLA2G4E-AS1, AC007861.2, NARS2, LRRC3, ENSG00000268222, CNEP1R1, ENSG00000272381, ENSG00000229906, CCL5, ENSG00000227242,
AC073062.1, PDZD9, ENSG00000254702, ENSG00000234964, ZUP1, AL121999.1, ENSG00000241202, TASOR, IGHJ5, AC005544.1, SORBS2-AS1, SPRR2A, GGPS1, RNF224, ENSG00000275875, SPOPL, CLTA, LOC105371734, ENSG00000197182, LRRC4, AC009403.2, PAX1, ENSG00000213526, ENSG00000232046, AC111182.1,
ENSG00000244723, GATAD2B, FAM163B, ABCC9, ENSG00000258197, FXYD3, BEX4, ENSG00000254792, DRAXIN, ARHGEF9, LOC101928053, AC098934.4, HCFC1, AL162400.1, AC117945.1, FLJ12825, LOC105370645, TRBV23-1, RPS3AP21, NDST2, AC069079.1, ENSG00000277565, GNA14, SEC62, AC007601.2,
ENSG00000213642, DNAH12, B3GALT5-AS1, ENSG00000279205, ENSG00000279421, EARS2, SRI-AS1, LOC124902096, EPB41L3, SNORC, AC006064.5, DOP1B, ENSG00000266086, ITGB1BP2, ENSG00000253723, MTND6P29, MTIF2P1, AC015911.2, RNU6-875P, RPL21P90, PDCL, ENSG00000251309, TRAV38-2DV8, AC108751.4, RADX,
AGPAT4-IT1, ENSG00000229400, LOC124900363, NKX3-2, ENSG00000186676, NME7, ZNF160, ENSG00000244088, TKTL1, PRAME-AS, ITGB2, RPL3P8, ENSG00000142539, RPL17P38, CYP2A7, TDRD15, AC087672.1, LURAP1L-AS1, OMA1, SNORD36B, DEFB108F, ENSG00000267706, RPL36AP27, ENSG00000237653, TP53TG1,
LOC101929609, RNA5SP221, AC090506.1, ERP29, ENSG00000241754, AC009950.1, SERPINB13, LOC124901220, CNOT4P1, MYO1A, ENSG00000203387, RTL8B, BACE1-AS, RNU7-10P, AC009570.1, CMTM2, RPL26P6, OR8G5, CYP4A11, CYRIA, RNU6-823P, RPS12P25, MANSC1, AC116035.1, CCDC178,
IRF4, ENSG00000213247, PLPPR4, AL021393.1, ENSG00000257564, WNT5B, SLC39A2, AC009318.2, ENSG00000283155, SLC25A16, RAB7B, ENSG00000250658, GUSBP1, PNO1, ENSG00000280365, RNU1-36P, MTFR1, RNU7-11P, TMC2, DLX2-DT, ENSG00000259544, MIS12, ENSG00000232265, ENSG00000227722, RNA5SP318,
ANLN, OR5B19P, LGI2, MIR302A, LINC01738, LINC01353, GSTM4, METTL25B, AC012181.1, ENSG00000234477, ENSG00000278237, LYZL1, ENSG00000235060, ENSG00000204933, AC004594.1, IFT122, MIR4434, ACVR2B, TERB2, ENSG00000271123, PHYH, ENSG00000255377, CGB1, AL357054.3, AC091057.4,
GRAMD4P8, AL355773.1, AC020611.2, ZFP28, AC018445.1, ENSG00000243925, PKD2, RNU1-142P, ENSG00000258897, GPR148, ZNF546, AC005618.2, AC022211.3, RAF1P1, ENSG00000250900, AC078922.1, ENSG00000255342, BPIFA3, RPS15AP26, KRT8P8, SPHK2, ENSG00000279965, RPL23AP34, MIR10B, IL21-AS1,
MAFA, KGD4, ENSG00000259573, RNU6-1201P, UBE2R2, ENSG00000254112, AL033384.2, NFIB, TMEM45B, SLC39A3, CABP7-DT, ENSG00000278969, ZNF702P, AL365258.1, JHY, LRCH4, ERLIN1, RPL27P11, RPS2P14, SAMD4B, TPP1, TJP3, LFNG, HLA-DOA, TMEM74,
LSM7, BSX, AL512604.3, RPS21P1, PIK3R6, AC117402.1, ENSG00000256004, ENSG00000280387, MIR548Y, PXYLP1, AC233266.2, AL031775.1, RNU6-201P, LOC124901196, C6orf89, IL9RP4, ATP8B2, AL355834.1, ELOBP4, ENSG00000272524, LTAP1, AC004918.4, MRFAP1L2, ARAP2-AS1, WASH3P,
ENSG00000215464, RPL19P9, ENSG00000225513, FKBP14, ENSG00000266978, ENSG00000274197, ENSG00000240027, ENSG00000258796, AC010998.2, TSC22D2, SEC23A, ENSG00000249319, MSI2, AL136985.2, ZNF432, RPL21P43, ENSG00000277795, ENSG00000253413, RPL21P101, PPP1R13B-DT, SPIDR, AL135746.1, LAT2, BMX, ENSG00000267046,
TAS2R4, AC245100.6, RASGEF1B, ABHD15, ENSG00000159247, AL121820.2, LHB, ENSG00000255354, LINC00846, HMGN1P8, MIR548AE2, CEP19, ENSG00000205955, ENSG00000213525, ENSG00000236409, AL359397.1, C16orf54, ENSG00000218483, ENSG00000213594, ENSG00000263370, TRBV12-1, ENSG00000248552, VAV2, NUB1, RN7SKP156,
HMGXB3, LINC02444, PERP, ENSG00000224896, RNU6-1309P, UBP1, ENSG00000266181, ENSG00000282024, RUVBL2, AL354956.1, ENSG00000241464, RPS19P6, MAD2L1, ENSG00000225715, NDUFB6, KRT9, ENSG00000232096, RN7SL751P, AGPAT5, AC138646.1, GAPDHP51, IGLV2-14, SLC7A11, ENSG00000242488, ENSG00000248281,
TRAIP, RNU6-819P, ENSG00000258655, ENSG00000239809, GJA5, CTNNAL1, FAM228B, MIR6799, AC079349.1, ENSG00000279275, AC008572.1, ZBTB22, AFF4-DT, PHF14, ARHGEF17, IL20RB, XKR4-AS1, FEN1, LINC00348, ENSG00000269787, AC026316.3, MIR5698, HSPBAP1, HSD17B3-AS1, RRAGC-DT,
ENSG00000251492, MIR7158, C8A, BPHL, EZH1, MIR548F3, ENSG00000270679, SLC71A1, LINC02552, MIR618, STPG1, SLC9A9, AL049780.1, RIOK2, ALB, RNU6-813P, RNF186, GUCY1A1, CYBA, VN1R92P, ATPSCKMT, ENSG00000228234, CENPS-CORT, MMS22L, RNA5SP481,
ENSG00000235214, ARHGEF28, ENSG00000264574, AL589765.2, AC018362.1, SEPTIN7P12, LOC105375878, ENSG00000267630, ENSG00000214366, EXD3, LRRC53, SUCLG2-DT, AL356311.1, RABEP2, ENSG00000257319, SNX19, ENSG00000267654, ENSG00000274716, CEACAM1, KLHDC2, KIF3A, ENSG00000271853, ENSG00000279121, LMX1B-DT, SREK1IP1P2,
IL22RA2, LINC01709, SGCZ, MIR7-3, SCMH1-DT, KCTD1, PSAPL1, LINC01867, SH3BP4, CDH18, ENSG00000256514, SDAD1P4, LINC00543, AHSA1, STT3A-AS1, PTMAP5, AL441943.2, CPNE7, MIR3936, AC022537.1, PAX6, MFGE8, OR10V3P, COQ6, SF3A3,
ENSG00000225194, RICTOR, LOC105374901, TATDN2, LDLRAD1, AL390856.1, AC004232.1, LINC02724, ENSG00000270705, ENSG00000264970, ENSG00000269403, ZC3H6, ENSG00000224063, TTC39A-AS1, AC073957.1, PRXL2C, SEPTIN7P1, ENSG00000244199, LOC105371712, RPL36P11, ERRFI1, AGTPBP1, LOC101927020, LAMC1, SOHLH1,
AL133232.1, OR7E22P, ENSG00000259244, FKBP8, ARNT2-AS3, NAP1L4, ZNF396, ARHGEF16, AC005614.1, ENSG00000283266, CITED2, ZBED8L, ZNF740, AC124067.2, ENSG00000264443, ARMH1, ENSG00000271187, RNU6-24P, LOC124907760, ENSG00000259687, PTRH1, ENSG00000248925, ENSG00000229492, RPL7AP39, INPP5J,
PRKCH, A1CF, GATAD1, ACTR6, RNU6-348P, RNU6-1054P, ENSG00000239332, HSPD1P10, AC090527.1, AC093297.1, ENSG00000254358, ENSG00000249157, NQO2, SP5, AC012506.2, ENSG00000253481, ENSG00000265883, ATP6V1D, RN7SL307P, PPT2-EGFL8, ENSG00000225711, CREBRF, ZFAND2AP1, CPSF7, AC009652.1,
MCM3AP-AS1, FARP1, RNU6-1292P, ENSG00000249141, PHACTR1, ZAR1L, ENSG00000267287, PLK2, NFATC1, CHURC1-FNTB, AP3B2, EFNA4, TRAJ40, C1orf167-AS1, CIBAR1P2, AGAP2, ENSG00000224692, OR4C13, MIR4743, EN2-DT, RPL24P4, AC008764.6, KC6, AL355816.1, AC005692.1,
RNVU1-33, CCT6P3, TEX28, ENSG00000228737, KRABD4, CRYGC, LOC100132078, AC008555.3, RNU2-62P, ENTR1, DENND4C, ENSG00000253312, ENSG00000283253, RNU6-908P, ENSG00000283132, CHCHD4, SOWAHA, ENSG00000229862, AP000265.1, SNX32, LOC100288637, GON7, RNA5SP23, CFAP96, RAD23A,
CCDC88C-DT, CSNK1G1, OOSP4B, ENSG00000258461, ENSG00000254223, RNU5D-1, HDX, IGHV3-37, MIR4322, ANXA6, ENSG00000213301, RPL18AP15, RNU7-183P, RPL7L1P9, AP000235.1, CLK4, CKAP2-DT, SIX3, DDX23, ENSG00000283233, ENSG00000257569, Z98949.3, PAX8-AS1, RAD17, RBM26,
LOC100419894, HSF2BP, TMEM235, CCDC179, LINC01121, AC099788.1, ENSG00000228121, GAPDHP22, IGHV7-4-1, AL355303.1, GAL3ST1, ZP4, FAM171A2, MAPK8IP3, ENSG00000240995, DDC, LINC01886, RAB4A-AS1, PCDHB2, RNU6-110P, ENSG00000228169, RNASE9, LINC02243, SLC2A13, ENSG00000240298,
MIR300, OR4A46P, ENSG00000232994, LINC03012, ENSG00000279484, ARVCF, CACHD1, TMEM132D, ANKLE1, PPIAP46, AC009055.2, LOC105371993, AC009656.1, SAFB2, AF064860.1, AC090409.1, RNU6-239P, PRKAR1A, COQ8A, AC242988.1, LOXL2-AS1, MLECP1, RERG-AS1, AC105020.6, AC009654.1,
ENSG00000257464, ZNF22-AS1, AC012358.1, ENSG00000198134, AL078581.4, FAM3B, MIR641, DHRS7B, ACTG1P21, AC114489.1, ENSG00000260000, AL049555.1, AC117503.1, ENSG00000223946, AC131649.1, PRDM16, SOX14, AL354754.1, GSTA5, CRYGEP, SH2D1A, LINC01229, KRT18P34, FAM111A-DT, ADORA2A-AS1,
NR4A1, ENSG00000253801, LRRC30, AC068580.1, GAP43, AP005329.3, NUP42, AP2S1, MYO5B, AL590483.2, HSPA1L, TMEM82, ENSG00000261761, RN7SKP157, CCS, SUB1, ENSG00000279469, ENSG00000242737, ENSG00000267194, CALD1, RPL31P2, COPA, CALR3, TMEM97P1, PPIF,
DPP4, AC091614.1, MIR3934, RNU6-900P, KATNIP, LOC124902573, AL031651.1, SLC17A8, GFOD3P, LINC02240, RPL32P14, ENSG00000253923, RAB23, ENSG00000258224, TRABD2B, SMIM9, IQCF5-AS1, MRFAP1, PILRA, RN7SL184P, VIPR2, TRBV7-5, ENSG00000227660, AL592146.1, SSTR1,
AL135818.2, AC008268.1, ENSG00000225632, STX3, HSPE1, LOC124900528, FLOT1, PPIE, ANXA3, ZNF561, ENSG00000233975, TEKT2, AC100848.1, NCBP2AS2, RPSAP1, AC022079.1, FAM120AOS, ENSG00000257624, AL596188.1, AC097641.2, ENSG00000248739, ENSA, LARP4, ENSG00000230003, CIMAP3,
MUC1, CYTL1, PLCD1, TRPM5, RNU6-1026P, UBE3C, ENSG00000237645, MRPL53P1, UNC5B, ENSG00000266312, ENSG00000258732, CYP26A1, RPS10-NUDT3, GUSBP2, ENSG00000237263, AC128685.1, C1orf35, ENSG00000244153, ENSG00000254909, GTSE1-DT, RNU6-557P, ENSG00000283602, ENSG00000280129, OARD1, MYPN,
TMEM184C, RPUSD4, SNORD5, AL133243.3, FOSL1, MIR7973-2, CNGA4, MIR4512, WDR47, ZNF329, FADS6, ADSS2, KRT8P38, UBASH3B, TPRG1, RAB15, ENSG00000259641, MIR5584, BOK, USP47, ATP5F1A, AC025430.1, RPL31P19, MTNAP1P1, ENSG00000272431,
ENSG00000283228, HMGB3P27, ENSG00000244480, ZNF770, TRPC6P5, ENSG00000256913, MTATP6P26, ZSCAN5B, GPR34, ENSG00000279394, MATR3, ENTPD2, BRINP1, ETFBKMT, AC010980.1, SGK3, LOC124902108, AC132938.1, ENSG00000279631, XRN1, SNU13, FAM133FP, PART1, BZW2, ENSG00000279819,
PDHB, ENSG00000248216, RNU7-159P, RPL27P8, AC018521.4, ENSG00000279455, ENSG00000261002, LOC100418768, ENSG00000279131, NLGN3, TMPO-AS1, COX5BP2, LINC01270, AC022467.1, AL034376.2, ENSG00000280247, HNRNPUL2, LAPTM4A, MAL, ENSG00000273674, AC105935.2, AC006511.4, VEGFB, AC084030.1, AP001062.2,
ENSG00000260519, ENSG00000249353, ENSG00000248794, SYF2, ENSG00000232489, AL160408.2, TIMM9, CLUHP3, AL691515.2, TRAJ24, ACTL8, UPF2, FAM114A1, SPECC1-DT, SLC6A15, UBL7-DT, ITPRIPL1, ELP1, ENSG00000254198, PCDHB9, ENSG00000247735, CDC6, AC009053.2, RPH3A, PCMTD2,
ACSM1, COPG1, ENSG00000228999, ENSG00000271362, AC114550.2, SCDAL, RPL10AP4, AC022392.1, ENSG00000234099, RNU6-472P, AC022188.1, OTP, SNX13, RAB17-DT, RPS11P1, LOC105371083, ENSG00000279346, TAS2R42, ENSG00000260927, TCHP, TUBB8, MIR6746, ENSG00000226515, RNU6-530P, LACTB,
KLK7, POFUT2, ENSG00000219159, RNA5SP67, PCBP2, AC008945.1, LOC105375224, CLDN14-AS1, ZNF475, KCNQ1, TSNAX-DISC1, ENSG00000253396, IBA57, CHST7, LINC01480, MRGPRX13P, MTND2P12, ENSG00000259251, ENSG00000229921, ENSG00000260870, AL136181.1, ENSG00000252425, ENSG00000273340, ENSG00000234789, MIR6515,
ENSG00000225011, TSFM, ENSG00000233547, ENSG00000257687, AC092687.2, FAM91A1, SCRN2, ENSG00000230112, AC078778.1, LRRC42, ENSG00000257379, CHST4, ZNF780A, ENSG00000249028, ENSG00000231856, AP003121.1, AL583852.1, ENSG00000237154, NR1H3, AC026780.1, ALAS1, RNU6-791P, ENSG00000258692, ENSG00000251967, ALG1,
OS9, RASL11A, AL161909.2, ENSG00000283590, RPL37P25, PSEN2, AC010267.1, ENSG00000229785, LOC100506937, NXPE3, NLRP11, ENSG00000261102, RNA5SP423, NTRK2, AC005256.1, LINC00583, ENSG00000203546, FFAR2, ENSG00000257376, PLA2G2A, MACC1-OT1, AC105020.1, TEAD4, PNPLA5, EDRF1-AS1,
MCAT, BTG2, AC127029.2, ENSG00000272298, Z99572.1, RN7SL146P, IFNA13, CD86, ENPP4, NXPE4, APOC3, ENSG00000204422, AP001043.1, LY6S-AS1, RNU6-335P, AP001453.2, TMEM108, MIR635, AC013394.1, RXRA, AGK, SNORD45C, KRTAP9-9, MSANTD3, CA12,
LINC01195, ENSG00000235628, WDR70, TMA16, ENSG00000236818, ENSG00000268461, CDYL, NLE1, ZNF536, AC005180.1, ABCF1, SCART1, CCNG2P1, ENSG00000237499, MED21, RN7SL715P, TMEM236, ENSG00000228638, TAPBP, INAFM2, ENSG00000205488, RNU6-224P, AC009511.2, PCDHGB2, LINC01108,
TBC1D3P5, ENSG00000251012, NPY6R, AC012640.1, CCNO, DYM-AS1, ENSG00000250329, BORCS5, NLGN4Y-AS1, PLEKHG7, YWHAQP9, VWA1, ENSG00000221891, C5orf34, AL109763.1, SLC60A1, NSD3, PIK3IP1, ENSG00000238131, ENSG00000229666, CBLL1, ENSG00000233766, APBA1, ENSG00000279113, FASTKD5,
OR5M5P, TEX261, RPL17P4, MTX3, RNA5SP304, FRMD8, DDB1, EEF1GP3, SNTG1, AC009975.2, ENSG00000270986, THUMPD1, EPHA5, RND2, ALPK3, CUEDC1, TMEM65, ENSG00000276397, FAAP20, ENSG00000265099, TEKT5, AL445430.2, BRAT1, CASP4LP, ENSG00000227632,
PRKAR1B-AS1, AL360295.1, ENSG00000233891, PCGF5, RPL21P106, AL136360.2, RNU6-1308P, ILDR2, VN1R28P, ENSG00000227573, AL592211.1, RNU1-21P, AC006504.7, ENSG00000260275, TSHZ3, AC023158.2, ENSG00000270458, AC008667.4, IGHV3-63, ENSG00000238166, ENSG00000260661, ZNF10, HOTAIR, GCC2-AS1, ENSG00000274086,
DLX1, AC124290.2, EPHX3, MGAT4B, OCLM, ENSG00000279299, MIR616, TACC1, LINC02436, AC023442.2, ENSG00000237980, ENSG00000280429, GDF7, TTYH1, LINC01513, SPTBN1, TAOK2, IGHVII-51-2, OR4F6, ENSG00000255227, RNU6-1047P, AC006027.1, METTL5P3, ENSG00000283356, RNU6-1134P,
AC122683.1, AC099552.3, AL162384.1, LOC124900471, RBM12B-AS1, ENSG00000226608, HSD17B6, OCLN, Z97652.1, SHROOM3, ENSG00000223725, SETD4, ENSG00000225779, RNU6-1097P, RNU6-208P, ENSG00000239559, RN7SKP80, PF4, ENSG00000273596, WFDC5, BMPER, PUS7, ENSG00000118976, ENSG00000250599, ENSG00000258657,
LOC100422399, ENSG00000225943, RNU6-680P, MEI4, MIR1470, RPL23AP33, MYO5C, CYP21A2, RMP24P1, RN7SL607P, TRAV3, ENSG00000232161, ENSG00000266959, SMPD1, FAHD2B, ENSG00000257582, CYB561D1, QARS1, ENSG00000279198, ENSG00000267852, CDR2, ENSG00000237705, RN7SL154P, ENSG00000260784, C1orf116,
ENSG00000251374, NKIRAS2, ELFN1, NAGA, CPB2, RNF170, UQCRFS1, LOC124900447, OR5AC1, MIR4429, NPBWR2, LINC02582, GPX5, KRT18P17, ENSG00000254725, AC004946.2, TRAJ58, RNA5SP357, NT5M, TOM1L1, CD81, NR6A1, HMGN1, IL38, ENSG00000273885,
ENSG00000278029, ELP5, ENSG00000270335, AC091182.2, ENSG00000255215, RASGRP4, INSC, LOC391713, AC005019.2, USP28, SAYSD1, REG3A, TTLL1, MTCO1P51, NOVA2, SRP72P1, SNHG12, AC092431.1, TAS2R40, RPS7, AC078909.1, RNA5SP116, SNORD114-30, ENSG00000267359, PLEKHM3,
CMTM6, ENSG00000230428, HDAC4, RNF152, KRTAP4-2, PTF1A, ENSG00000226330, RNU7-77P, LOC124904642, PYCR1, AC010894.3, FUT3, TFRC, RPL10P6, TNRC18, CD320, IQCB1, LOC100420742, ENSG00000225971, ENSG00000232493, SKP1P5, ENSG00000269681, SIAH3, RNU6-128P, AC007923.1

Factor: AR (androgen receptor)
